Gene list: positive regulation of chromosome segregation
Species: Homo sapiens
Database: Harmonizome dataset GO Biological Process Annotations 2015
Description: Any process that activates or increases the frequency, rate or extent of chromosome segregation, the process in which genetic material, in the form of chromosomes, is organized and then physically separated and apportioned to two or more sets. (Gene Ontology, GO_0051984)
Link: http://amigo.geneontology.org/amigo/term/GO:0051984
Set type: biological process

Genes (13):
CUL3 BECN1 CCNB1 SIRT2 SMC5 NSMCE2 DLGAP5 PLK1 PTEN RCC2 RB1 CDC6 ESPL1
